Gene list: PMC5042406-pone.0163318.s003.xlsx-Day 4 DEX DEGs Complete List-DAY 4 Down-regulated Gene List - DEX
Species: Homo sapiens
Database: Enrichr library Rummagene signatures
Study: PMC5042406
Set type: gene sets mined from supplementary tables of open-access papers
Resource: https://rummagene.com/

Labelled down (1088):
LRRC32 MICAL2 EFCAB11 SERPINE1 P3H1 MLXIP FUCA1 CRACD ZNF496 CCPG1 PLPP3 CHST5 SLC43A3 TET3 TLL1 TENM2 ZSCAN26 ULK4 PCK2 MEX3A ELN PGM2L1 FAS MARCHF4 CTAGE6
RGMA ROBO3 TCIM NXN MN1 HAUS7 SLC6A9 P3H2 BEND6 PAPPA2 PRKCH TNFRSF10B TCAF2 PFKFB4 PIP5KL1 FGD5 IRF1 LIPC WNT5A METRNL SYT11 ZNF436 TXNDC12 PSG7 NMI
HDGFL3 PLAUR PTER PAWR LRRC37A3 CPZ SLC22A15 RAB36 NR4A3 STAT1 SCN1B KCNAB3 ARID3B PID1 SMPDL3A CMPK2 MDFI POGLUT2 PTPN2 RUNX1T1 GARS1 RPS6KA2 CORO1A ITPR3 PLAU
NOD1 CEACAM7 RAET1E MCM7 ZFP14 NIBAN1 SMO SOCS3 COL6A3 TSPAN11 TMEM9 P4HA2 LRRC37A KCND2 EZH2 OSR1 MASP1 PDE4D CEP120 CNN1 MZT1 IL21R HGF TRABD2B SESN2
PLAAT1 RAET1L MARCHF3 TMEM268 CEACAM1 RWDD2A MAPK13 LRRC61 UGCG LRRC8D QSOX1 TPST1 PSD3 UNC5B TBL1Y ATL1 FAM124A LGR4 TNFAIP6 HECW2 CAP2 ITGB3 SAMD11 HAS1 CNNM1
FGF2 XBP1 CLIP1 LSP1 PRKG2 DHRS3 ENPP2 GDF10 CCIN NRG1 TNXA BCAT1 PLEKHG1 NEK7 MAPK8IP1 RAB34 PSG8 KRT18 LGALS9C COL15A1 SECTM1 SEC61A2 TCEAL7 CTAGE9 EPHB3
TEK TNFRSF10A SLC1A5 PRRX2 FHOD3 TGIF1 DNAAF8 H1-0 TBX19 PRICKLE1 SLC16A5 SLC38A1 VSTM2L FZD7 TPD52L1 F2RL2 CCDC40 RUNX1 BCAM DAB2 ANO7 MYO1B YAE1 GLIS2 PSG6
CACNA1C SNX9 NBEA IQCN KIF26B LIN7B AZIN2 LSAMP POSTN CHST6 BDKRB1 ROR2 CCDC85C CD14 NUCB2 LRRC73 MFAP2 GTF2IRD2 SYTL2 PLK2 MUC1 KHDC1 ZNF426 ETV5 CDH2
ZC2HC1A LRATD2 SFT2D2 IL1R1 TNXB BAIAP2L1 NOX4 ZNF846 MT2A BRSK1 EXT1 INTS6L DACT1 THBD TCAF2C ULBP2 CDH24 JDP2 FAM228B TCP11L2 IFIT2 DOK5 TCEA1 FBLL1 RPS6KA1
ANKRD37 CTAGE1 COL3A1 NCOR2 MMP16 CLSTN3 MAMDC2 ADCY7 CDA INSYN2B CCDC80 SLC7A1 ARRDC3 FGF18 NAGS RIMS3 SLC9A1 HSPA13 ITGB2 KCNK15 SLIT3 NOL4L CHAC1 TPM1 PSMB9
SLFN5 RAB32 CAMKK1 ARHGEF4 WDSUB1 FZD2 VMO1 SLC7A11 GDAP2 COXFA4L2 TSPYL2 TSEN15 KCTD17 PRR15 JAM2 SFRP1 ZNF469 PSPH INSYN2A CBLN3 ASB1 MNS1 ANKRD29 ZNF880 ADAM19
ALPK2 KCNK1 OBSCN RNF207 TNFSF9 TMEM154 PLEKHG5 PLOD2 TUBB3 FZD1 NDST2 GEM MLLT11 LIMA1 TPBG PFKP KCNH1 BDKRB2 PDGFA TNFRSF12A TSHZ3 IQCK DIO2 KCND3 PAQR8
ISLR HIC1 COL2A1 PEAR1 GALNT16 RASSF5 DAB2IP MIA2 FAM227A BGN EFNB3 PODNL1 GDF6 KLHDC7B GRID1 VASH2 SERP2 MTCL1 GPC6 ZNF280C PAPPA ZFP1 ST6GALNAC5 TSHZ2 SIAH2
NR1D2 PSG1 SOX9 TMEM240 EGFL6 SERPINE2 PPM1D TADA2A CCDC152 ARHGAP4 IER3 IGSF10 ZNF454 RBM43 BMP6 SEL1L3 NPTX2 CXCL12 AKR1B1 CSRP1 EIF4EBP1 PPP1R3C GDPD1 AMOT RMI1
IL6 SNUPN PTGS2 LRP1 CSTA CBARP IER5L EBF4 PLA2G5 RNF24 ST6GALNAC3 PKIB TSPAN5 FAM167A SNAPC1 PRR29 BACH2 NYNRIN RBM7 PDE7B FRMPD4 EPHA2 ZSWIM4 PTGIS CCDC28B
CDK7 SOCS2 SLC2A14 CYSRT1 CEACAM21 KCTD12 GCC1 STAMBPL1 STARD10 IL13RA2 ZHX2 MB21D2 LOXL2 CLSTN1 E2F7 ARL4C SKA1 TGFBR1 MAMLD1 PYHIN1 ANXA8 EFS GALNT12 SIPA1L2 CARHSP1
SLC22A4 GTPBP2 AGTPBP1 PCDHGB6 TGFB1 IFIT1B SHMT2 NCAM2 STMN2 TMEM25 IRX3 DSCC1 COLEC12 RAI14 COL5A1 CACNA1H CNIH3 PDGFRL CHI3L1 GLT8D2 PLAT KIAA1755 PCGF2 CFAP263 TMEM65
EID2B TNFRSF10D IL18BP EPS8L2 RNF122 ACVR2B MAP3K12 HNRNPA1L2 SFRP2 VEPH1 NFKBIZ TRH STAC SEPTIN6 TNFRSF10C SGK1 CPA4 SIRPG LIPG TRO ARNT2 ABHD17C RARRES1 KCNMA1 TAFA2
TENM3 EPHB2 ENOX1 ZCCHC8 TMEM67 BBC3 BNC1 C3 DEPP1 FLRT3 TYMP OSBPL3 LONRF1 ARHGAP28 IFT22 PARPBP ULBP1 IL18R1 PTPRN PCNX2 SLC39A14 NAALADL1 KHDC1L PDLIM7 NAT14
COL7A1 PDLIM4 ADAM10 PDE1C FLRT2 DNAJC1 SALL2 CDC14A SPOCK1 CFB FGF9 LDB2 SCN4A EFNB2 SNX18 ATP13A2 GPRC5C PTGS1 ANXA3 P2RX1 FGF21 CLEC14A SST KCNE3 LRRC27
SLC2A3 PDE7A RAC2 SINHCAF XAF1 REXO2 STK32B PPP1R15A EEF1E1 NAB1 CD70 CCL13 OSBPL8 FHL3 SRGAP2 CTAGE8 LRRC37B STAB1 RHPN2 ALDH1L2 MNDA MYOCD ABCA9 GLDN VCAN
TMEM182 SLC22A5 NINJ1 SOCS6 WARS1 IFITM10 S1PR5 RASGRP1 B4GALT1 FUT8 APLN PSG3 ERG INHBE MFAP4 PITX2 CLCN4 UBXN8 KAZALD1 THBS2 TVP23C PSG4 BTBD19 SPAG4 CYP27B1
C1GALT1 ZFP36L1 KIFC3 CNTLN MORN1 BEX1 PVR IL1RAP ROBO1 S100PBP SDSL CAMK4 LYPD6 INHBA CORO2B MAP3K4 CCN2 DTWD1 MRC2 ANXA8L1 SIRPA GPR161 LGALS9B EFHC1 GPR135
C1S FGF5 WWC2 OMG CDH11 SSX2IP DENND5B HLX DDIT4 P3H3 PROSER3 RNASEH2B ATF4 BACH1 SRA1 IARS1 BACE2 GDF15 NEURL2 FAM227B MACROH2A2 APOL2 PTK7 RSL24D1 TASP1
MINDY4 DYNC2LI1 SH2D4A RIN3 NNMT PDE1A ZNF281 PHYHIP NINL MOSPD1 CRABP2 SPEG ZNF521 RAD1 PDPN KLF7 CADPS EVA1A MORN4 PCDHGB7 GLI1 XPOT PAMR1 KRT7 MYH10
DDIT3 SIRPB1 CDCA3 KIF9 MTHFD1L ADGRG1 SETBP1 MOV10L1 CDKN2A PSAT1 WNT9A SLC1A4 TEAD4 RGS16 EMILIN1 SLC9A7 LGALS9 ZMYND12 SKIL CSRP2 FAIM2 CEP55 FHL2 TFPI2 ENO2
DSG2 GSC FLNC CXCL16 ADAMTS10 PCSK1 TGFBI BDNF ZDHHC14 LTBP2 SULF1 HHAT PRSS27 KRT81 CEMIP USP2 CSMD2 EVI2B CPEB1 ASAH2 PGAP1 CCN5 DUSP28 CACNA1A BEX4
CD55 MARS1 MCF2L EPHX2 CFAP119 KLHL5 ROGDI S1PR1 PCDHAC2 ICAM1 COL1A1 DTNB DNAJC12 FBXL22 ULBP3 SYNJ2 ORC2 WDR53 ISYNA1 PRR16 CLIC3 SV2A KLF10 CTH PRR19
DBP ADAM12 TSPAN2 KIRREL3 CYP11A1 WNT3 CLGN WASHC3 AMZ1 RTP4 RANBP2 DAPK1 ANTXR1 NGF SNAI1 LTBP1 SLC6A16 RUNX2 TSSK6 FERMT3 ARHGAP26 CYB5R4 PIM1 VTN RUSC2
SLC25A14 S1PR2 RHPN2P1 PTPRH METTL22 RDH10 NTNG1 ATP2A3 RAB23 COL4A4 TSPYL4 TNFAIP2 DYNC2I2 DHX32 KLF4 GJA1 TVP23B DRAM1 NLGN2 SEC63 LOXL4 RAET1G SMOX ZFYVE9 FLRT1
ARHGEF19 SPON1 PTPN13 GJC2 SCRG1 CEL DYSF DNM1 FOXD1 ADAMTS6 RHBDF2 SPDL1 HNRNPA1 FJX1 EGR2 SLC38A5 LANCL2 SOCS5 LRRC15 COL16A1 BASP1 HYI PCDH1 CSGALNACT2 LIF
LZTFL1 ADGRL4 ACVR2A ADGRG6 SEMA5A PPFIA4 KANK4 TBL1X PCSK5 OLFML1 TRIM46 PRDM5 F8 SARM1 BCL2L11 PTPRE JUNB HTR2B GPX8 TUFT1 ST3GAL5 CPXM1 DOCK2 SGPL1 ERF
LIMK1 MTHFD2 BICC1 AGTRAP HRH1 CCL11 GAS7 DNAJB9 RASSF2 CH25H ARRDC4 B4GALT4 VASN TMEM132A ZFPM1 BEND5 TBC1D8 WNT4 IL4R CEACAM6 APOLD1 PTGES PNMA2 CCDC71L SALL4
LARP6 AJUBA THBS3 GFPT2 NFATC1 ADM2 RHOJ PTPRJ HDDC2 PXK SMURF2 PSIP1 FMOD MMP2 LXN RFLNB MLLT1 CACNB4 BAG2 PYCR1 ARHGEF2 ADAMTSL1 ERO1B MDK CHSY1
RPGR JMY DCHS1 RRBP1 NXPH4 ADORA1 TLCD3A PLPP2 ADAMTS14 CCL2 SFRP4 KCNJ15 DCK SLC16A3 EPB41L4A MESP2 ZFPM2 BHLHE40 ZNF184 GPRASP1 RBKS PPL GDNF ELFN1 CCDC30
PIEZO2 LPCAT2 ID2 SLC3A2 CIB2 FANK1 PCDH10 CTXN1 KLHL13 EPSTI1 AXL CEACAM5 PHGDH CASD1 TVP23C-CDRT4 KCNE4 BEX2 CA13 PTGFRN FMNL1 MT1X LDLRAD4 NREP MARCKSL1 GXYLT2
SLC12A8 NPHP1 PSG9 MKX HMCN1 ARMC9 TAMALIN KCNK2 MXI1 GPX7 FIGNL1 ADCY4 APOL1 IFRD1 WDR86 PDZD4 SPINT1 CCL8 SLC7A5 HOXB3 REL ADGRD1 RTN4RL2 BMF IFT88
KSR1 GAS1 GTF2IRD2B POLD3 PTP4A1 COL1A2 CYP19A1 CTTNBP2 GRIA3 VDR HPD PTPRF OSMR ZNF853 BIN1 PDCD1LG2 STX3 ERN1 WDPCP IL20RB SCG2 CNNM4 HS3ST3A1 FGF7 OLR1
ACKR3 BCL3 RTKN2 SYBU SERAC1 P4HA3 IRF4 MFSD6 SAXO6 NFATC4 IGF2 SH2B2 CEACAM19 CHRDL2 TMEM92 CLCF1 CIART C1QTNF6 PPP1R13L PI16 HAS2 MEDAG IGF1 HERPUD1 NTRK3
CMKLR2 NEMP2 MOCOS ITPRIP VEGFA CHST1 RBM47 CREB3L1 OLFML2B ASPHD2 BPIFB4 COL5A2 FAM110B TM6SF2 ASNS CTAGE4 DPP4 HES1 HRCT1 SSC5D GNPTAB PLS3 KCNG1 FSIP1 ZNF667
LY96 ACKR4 IL11 PANX2 HIF1A FIBIN ITGA11 CTTNBP2NL IFIT1 GUCY1A2 DTX3 FBN1 TGFB2 TFAP2A LIMD2 DSE KIAA1549L GATA6 LURAP1L BRINP1 NTNG2 BRIX1 ARSI PARP16 NTM
EFEMP1 MINDY2 IL33 SYNE1 IL7 DYRK2 MTUS1 BNC2 BMP2K MAMDC4 CDK5RAP2 LRRC37A2 ZMAT4 GPRC5A KRT8 RARRES2 THBS1 NTN4 RAB27A IFIT3 KCTD16 TRPS1 TUBE1 CTAGE15 HEG1
MSANTD3 FNDC1 NR1D1 ASAP3 FOXP1 TRIB3 P4HA1 C1RL CILP2 SPATA25 IGFBP4 NHSL1 HNRNPA1L3 IGFBP3 STC2 WNT2 KIZ COL14A1 ATF5 MEGF6 SULF2 FAM20A ATXN1 NKX3-1 ARAP3
FBXL7 SORCS2 COL8A2 SHISAL1 PSPN SMAD3 UCHL1 SPRN MCFD2 USP1 RBBP8 CYGB DPYSL3
